Compound: CVBT-141B
Species: Homo sapiens
Database: DGIdb

Targets (4):
- FGFR4 (fibroblast growth factor receptor 4): TdgClinicalTrial
- FGFR2 (fibroblast growth factor receptor 2): TdgClinicalTrial
- FGFR3 (fibroblast growth factor receptor 3): TdgClinicalTrial
- FGFR1 (fibroblast growth factor receptor 1): TdgClinicalTrial
